Phenotype: resistance to caffeine and rapamycin
Species: Schizosaccharomyces pombe
Database: PomBase single-locus phenotype annotations
Description: An increased chemical resistance phenotype observed in the vegetative growth phase of the life cycle in which cells grow in the presence of higher concentrations of caffeine and rapamycin than normal.
Identifier: FYPO:0003824
Synonyms: resistance to caffeine and rapamycin during vegetative growth; resistance to caffeine and rapamycin in combination; resistant to caffeine and rapamycin
Parent terms: is a increased resistance to chemical during vegetative growth

Genes whose perturbation gives this phenotype (36):
- aca1 (L-azetidine-2-carboxylic acid acetyltransferase Aca1): aca1delta (deletion, cell growth assay) PMID:24463365
- amk2 (serine/threonine protein kinase AMPK (beta) regulatory subunit Amk2): amk2delta (deletion, cell growth assay) PMID:28281664
- atg20 (sorting nexin Atg20): atg20delta (deletion, cell growth assay) PMID:24463365
- car2 (ornithine transaminase Car2): car2delta (deletion, cell growth assay) PMID:24463365
- gaf1 (DNA-binding transcription factor, nutrient sensing, zf-GATA-type Gaf1): gaf1delta (deletion, cell growth assay) PMID:24463365
- ggg1 (glutathione-specific gamma-glutamylcyclotransferase Ggg1): ggg1delta (deletion, cell growth assay) PMID:24463365
- gsa1 (glutathione synthetase large and small subunit Gsa1): gsa1delta (deletion, cell growth assay) PMID:24463365
- gsk3 (serine/threonine protein kinase Gsk3): gsk3delta (deletion, cell growth assay) PMID:24463365; gsk3delta (deletion, cell growth assay) PMID:28281664
- hsp104 (heat shock protein Hsp104): hsp104delta (deletion, cell growth assay) PMID:24463365
- kgd1 (alpha-ketoglutarate dehydrogenase): kgd1delta (deletion, cell growth assay) PMID:24463365
- ksp1 (serine/threonine protein kinase Ksp1): ksp1delta (deletion, cell growth assay) PMID:24463365
- leu5 (coenzyme A transporter): leu5delta (deletion, cell growth assay) PMID:24463365
- lys7 (alpha-aminoadipate reductase phosphopantetheinyl transferase Lys7): lys7delta (deletion, cell growth assay) PMID:24463365
- moc3 (DNA-binding transcription factor Moc3): moc3delta (deletion, cell growth assay) PMID:24463365
- mpc1 (protein mpc1): mpc1delta (deletion, cell growth assay) PMID:24463365
- nbr1 (protein Nbr1): nbr1delta (deletion, cell growth assay) PMID:24463365
- ndk1 (nucleoside diphosphate kinase Ndk1): ndk1delta (deletion, cell growth assay) PMID:24463365
- par1 (serine/threonine protein phosphatase PP2A regulatory subunit B-56 Par1): par1delta (deletion, cell growth assay) PMID:24463365
- pep7 (FYVE tethering component Pep7): pep7delta (deletion, cell growth assay) PMID:24463365
- pex8 (protein Pex8): pex8delta (deletion, cell growth assay) PMID:24463365
- pfd1 (prefoldin subunit 1): pfd1delta (deletion, cell growth assay) PMID:24463365
- reb1 (RNA polymerase I transcription termination factor/ RNA polymerase II transcription factor Reb1): reb1delta (deletion, cell growth assay) PMID:24463365
- sck2 (serine/threonine protein kinase S6K family Sck2): sck2delta (deletion, cell growth assay) PMID:24463365
- sdh1 (succinate dehydrogenase Sdh1): sdh1delta (deletion, cell growth assay) PMID:24463365
- shd1 (Sla1 family protein Shd1): shd1delta (deletion, cell growth assay) PMID:24463365
- SPOM_SPAC3H1.08C (uncharacterized protein): SPAC3H1.08cdelta (deletion, cell growth assay) PMID:24463365
- SPOM_SPAC521.03 (dehydrogenase): SPAC521.03delta (deletion, cell growth assay) PMID:24463365
- SPOM_SPBP4H10.16C (phosphatase activator): SPBP4H10.16cdelta (deletion, cell growth assay) PMID:24463365
- ssb3 (DNA replication factor A subunit Ssb3): ssb3delta (deletion, cell growth assay) PMID:24463365
- ssp1 (calcium/calmodulin-dependent (CaMKK) protein kinase Ssp1): ssp1delta (deletion, cell growth assay) PMID:28281664
- ssp2 (AMP-activated serine/threonine-protein kinase catalytic subunit Ssp2): ssp2delta (deletion, cell growth assay) PMID:28281664
- tim18 (TIM22 inner membrane protein import complex and succinate dehydrogenase (SDH) anchor subunit Tim18): sdh4delta (deletion, cell growth assay) PMID:24463365
- uck2 (uracil phosphoribosyltransferase): uck2delta (deletion, cell growth assay) PMID:24463365
- ufd2 (ubiquitin-protein ligase E4): ufd2delta (deletion, cell growth assay) PMID:24463365
- ure4 (urease accessory protein UreD): ure4delta (deletion, cell growth assay) PMID:24463365
- zrg17 (Zn(2+) transporter Zrg17): zrg17delta (deletion, cell growth assay) PMID:24463365
